tubulin complex assembly
Bos taurus, Gene Ontology annotations

The aggregation and bonding together of alpha- and beta-tubulin to form a tubulin heterodimer.

Identifier: GO:0007021
Synonyms: tubulin assembly
Parent terms: is a protein-containing complex assembly
Child terms with annotated genes: post-chaperonin tubulin folding pathway (6)
Aspect: biological process
Evidence codes: IBA biological aspect of ancestor; IEA electronic annotation

Genes annotated directly (4):
- TBCD (tubulin folding cofactor D): involved in, IEA
- VBP1 (VHL binding protein 1): involved in, IBA
- TBCA (tubulin folding cofactor A): involved in, IEA; IBA
- TBCB (tubulin folding cofactor B): involved in, IEA

Further genes annotated to more specific terms (3):
TBCE, TBCEL, TBCC
